# tRNA uridine(34) acetyltransferase activity

Organism: Homo sapiens
Source: Gene Ontology annotations
Aspect: molecular function
Evidence codes: IEA electronic annotation; ISS sequence or structural similarity

Catalysis of the reaction: acetyl-CoA + H2O + S-adenosyl-L-methionine + uridine(34) in tRNA = 5'-deoxyadenosine + carboxymethyluridine(34) in tRNA + CoA + 2 H+ + L-methionine.

Genes annotated directly (1):
- ELP3 (elongator acetyltransferase complex subunit 3): enables, IEA; ISS

Identifier: GO:0106261
Parent terms: is a acetyltransferase activity; is a catalytic activity, acting on a tRNA
